Organism: Homo sapiens
Source: ChEA3, ReMap ChIP-seq library
Content: genes near the strongest ChIP-seq peaks of the factor, merged over experiments

Putative targets (1454):
MALAT1 NEAT1 DUSP1 H3C2 H2AC4 CIRBP H2BC3 H3C3 H4C2 MIDN DLGAP1-AS2 ID1 CIRBP-AS1 MIR3193 MIR5188 H4C1 UBC H1-2 ZFP36 MIR4530 PLEKHG2 ATP5F1D H3C1 MIR612 DLGAP1-AS1
TMEM107 FAM174C TM4SF1-AS1 TM4SF1 CASC19 RNU6-384P SNORD118 BORCS6 PER1 VAMP2 FZR1 H1-1 TEKTIP1 CCDC85B NQO2 LINC01011 IRF2BP2 FIBP DOHH CBARP FOSL1 RNU6-927P TBC1D17 RPL18 SPHK2
TUBB4B PNKP AKT1S1 MIR6883 SACK1E LAMA5 TRIB3 SLC34A3 HM13-AS1 TRIM41 MIR4638 CTSW RNF224 JUNB LRP11 H3C10 H2AC13 H2BC13 CD248 SNORD17 CIMIP2A MGME1 SNX5 CYSRT1 PRDX2
LINC01303 MED29 PAF1 MIR3188 SCYL1 JUND MIR106B ABALON MIR93 STPG3 MIR25 AURKB MIR5684 LINC00184 H2AC14 HEXIM1 IER2 STX10 FTL H2BC14 COPS6 RIN1 PTOV1-AS2 MIR21 HEXIM2
FOS DBP STPG3-AS1 EFEMP2 H2BC7 H2AC7 BMP6 H3C4 MIR6737 RNU6-450P NELFB RNF208 DCAF11 FBXL18 BCL2L1 SPACA4 ZNF3 NRL MIR4750 H4C5 CDC42EP2 ADAM9 TM2D2 FOSB AP4M1
MIR661 CREB3L4 MCM7 KLF6 CRTC2 SLC39A1 TRIM7 IER3-AS1 FLOT1 TUBB DNAJB12 KRT10 IER3 ACTB TBC1D22A MDC1 MYL6B RNASEH2A CLCF1 H2BC8 PTP4A2 H4C4 H2AC8 DDIT4-AS1 ATG101
H4C8 GASAL1 LASP1 DDIT4 MIR4749 MIR23A EPHA2 MKNK2 KRT10-AS1 MIR645 MIR27A DYNLT4 MIR24-2 CMBL RAPGEF3 ZBTB7B BTBD19 NR1H3 SHC1 HMG20B CKS1B RN7SL353P LINC00963 ACP2 MIR4258
IRF2BPL ALDOA BRMS1 RPS16 HLA-DMA BRD2 SUPT5H VAPA PXN-AS1 RPLP0 PLK3 CMPK1 MIR6088 MYL6 EFNA2 NANOS3 NRSN2-AS1 MFSD12 RPS21 GAPDH H4C11 SLC2A1 SLC2A1-DT GLB1L STK16
HSPA1B MIR6787 TMEM151A FITM1 PTOV1-AS1 SNORD96A LINC02288 TUBA4B TLCD1 FLAD1 LINC00572 ANXA2R GADD45A NEDD8-MDP1 ANXA2 GMPR2 RN7SKP239 NEDD8 YIF1A B4GAT1 FLYWCH1 LENEP LINC00324 LINC01714 NIBAN2
WDR81 OSBPL3 ERCC1 TRMT112 PRDX5 NRSN2 MIR22HG MDP1 DDB2 C11orf68 EIF1 SNORD95 DRAP1 PTOV1 RN7SL636P NEK8 B4GALT1-AS1 PSME1 ESYT1 ZC3H10 TRAPPC9 IQCN PCK2 MIR22 PLCD3
B4GALT1 CHMP4A H3C6 CYREN BAX LINC01962 POLD4 SLC16A3 ACBD4 LINC01271 AMPD3 TRAF4 ZNF79 RMI1 HNRNPK LINC01730 ALYREF EHD1 MAZ RNA5SP450 ANAPC11 HM13 GADD45B CFL1 ID3
RPL41 WDR6 SNHG32 PFN1 PYGO2 PRRT2 JTB SNORD4B ENO3 ESRRA ARL6IP6 HSPA1A PRPF40A RHOV CSNK1D SNORD42A SNORD48 YOD1 HSPA1L RPL23 RNU1-7P CA11 ZP3 PIP5KL1 RN7SL251P
SEMA3B-AS1 PHF23 SEMA3B RBCK1 ST6GALNAC4 CD55 SNORD4A EMC9 RNU6-993P SNORA21 PLEKHH3 SERPINB6 SLC25A10 NPB LAMA5-AS1 HJV MRPL24 ADM GABARAP CDS2 PCNA DVL2 BHLHE40-AS1 TXNIP PAGR1
TLCD3B SNORD52 MIR425 NDUFAF3 CCDC88B MIR191 SMAD3 TOR4A IER5 MIR4645 SEC14L5 PPP1R14B LINC01484 TLCD2 CNPY4 SMIM24 AP5S1 TAF6 BHLHE40 HES7 MIR6872 RNU6-1238P TMEM250 MAFK MZF1-AS1
UBE2M DPM2 SNORA21B ZNF335 H2AC6 SIRT7 CATSPERZ H2BC4 DALRD3 NHERF1 MIR3615 DNAJB1 MIR639 FRMD8 PTEN MIR192 TECR H2BC5 CNIH2 FKBP2 KLLN MIR7703 CYP4B1 MIR194-2 PCYT2
MDC1-AS1 RACK1 SNORD42B ATAD1 PPP4C MIR7155 TCIM H2BC6 CHMP2A NAIF1 SLC25A25 NDOR1 SECTM1 TMEM203 DENND4B FRAT1 CEBPB H1-4 ENO1-AS1 SLC7A11 ENO1 CDKN2C KDM6B TINF2 PPL
PBXIP1 ATF3 NAA80 MAFG HYAL3 ZNF219 FAF1 PLCB3 CEBPB-AS1 MILIP SH2D6 BTBD2 PACSIN3 TSSK4 SLC2A8 PTGES H1-3 LSMEM2 RPL23A PIM1 CFB ZNF367 LINC01220 CAPG TP53INP2
H2BC10 IFRD2 MRPS18B PRCC WBP2 AP2S1 PTRH2 P4HTM MIR324 TPRN CNTNAP1 MIR145 TMEM88 RNF31 MUS81 LSM4 MVP YWHAG ISG20L2 RAB1B RNU5E-6P LSM2 MIR6807 MIR194-2HG SLC25A11
VMP1 ASB16-AS1 GCN1 CDC42BPA LINC01273 TMUB2 H3C8 PPCDC TNRC18 GPR137 H4C12 ELF3-AS1 METTL25B PPP1R10 PIEZO1 MIR6721 PREX1 RNF167 LINC00677 ANKRD33B LINC01270 TNFAIP2 SNORD22 PSME2 HOXC-AS3
SNORD30 HOXC10 HNRNPUL2 HNRNPUL2-BSCL2 H2AC11 SNORD28 EGFL8 SNHG1 SNORD27 SLC3A2 SNORD25 SNORD26 ZFP36L1 H2BC11 TTC9C PAXX PFKFB2 RAB34 SLC48A1 CYB5D1 NRM PPP1R18 MRPL12 NAA25 RTN4RL2
HMOX1 WDR74 RNU2-2 ZNF184 ARHGDIA C1orf116 AHNAK UPK2 DLG4 C2-AS1 SLC7A7 MRPL52 CCR10 MIR6745 CLIC3 HOXC6 CITED4 BCL9L MIR196A2 SERPINB1 H4C9 SLC39A13 SLC16A5 ELF3 HOXC9
CYB561 C6orf47-AS1 MIR7-1 SFXN3 RNU6-304P C6orf47 PIGU GPR108 MIR4738 CLDN6 VEGFB HCG20 PDZD7 ELP5 TRIP10 MIR143 CCDC57 UNK INF2 MIR6791 SNORA80B DENND4A TMEM253 LINC00544 CCDC142
EGLN3-AS1 TTC31 MZF1 THOC6 SLC25A45 STIL AGPAT1 LITATS1 ZC3H12A LINC01970 RHEB HCFC1R1 ODC1 SETD5 ADI1 RNU4ATAC15P HOXC-AS2 TNFRSF12A RNF5 ZNF672 PPT2-EGFL8 SPAG7 ARFGAP2 MADD BSCL2
TRIM28 MSANTD3 H4C6 CLN8 IER5L ALOXE3 BAD TNFRSF1A ATP5PD PPT2 ANKZF1 CTDNEP1 THUMPD3-AS1 RAB13 ATG9A SPINT1-AS1 CITED2 HYAL1 HS1BP3-IT1 KCNK4 MBLAC1 H3-3B SCARB1 SH3BP5L RN7SL525P
SRSF3 MKLN1 ABCC3 MMP14 LINC-PINT PSMC3 CSNK2B PRRT1 SPINT1 RNU6-1137P ATP5MC1 MRPL53 LINC00910 SFXN5 MIR3124 YDJC GNG3 DNAJC4 SNORA73A SNORA73B HYAL2 VEZT CLDN9 TFRC LCNL1
SNHG3 MIR6833 RCC1 KAZALD1 GPANK1 FGD6 LINC01629 MIR589 RN7SL78P CILK1 MNT MIR3189 KRAS RNU2-4P KRT7 MIR6728 UBE2Z H4C16 MIR4492 CCDC116 ARL4D BEST4 SLC25A37 EEF1G RN7SL391P
ACADVL MIR6740 MOGS KLC2 TFAP4 MIR6747 MIR3163 TK2 CKLF CKLF-CMTM1 PTGDS PRMT1 BAG6 MIR6732 MIR1236 CDC25B ATXN7L3 ANKRD13C H2AJ APOM CENPB TAF8 ANKRD13C-DT CCND3 IMPDH2
EDC4 HOXC-AS1 RNU6-560P RN7SKP259 RN7SL573P MIR6864 UQCRHL PTK2B ATP13A3-DT CAPN2 PSMB6 MIR6886 SESN2 AGER TRIM35 CDH24 TBL3 RALGDS UNC13D PHLDA2 RN7SL494P NFATC3 DYNC1H1 RNU7-23P PPM1N
MIR6865 RHOF RN7SL688P H2BC21 LRRC45 BCAR3 LINC00592 H2AC20 DNM1 LINC02874 OR8K5 LINC02692 MIR760 NOXO1 GFER ASB16 BOLA1 H2AC21 POLR2E TRIM69 PTPN6 LDLR TUSC2 PRDM10 LINC01089
RNF151 PRDM10-DT E2F2 LY6G5B RNU6-1311P SNTB2 RNU7-1 NR1D1 RPS2 SNHG9 SNORD83B SNORA78 CENPX FARSA RNA5SP341 SLC25A25-AS1 SKIC2 IL1R1 MIR1825 NELFE CIZ1 STAT1 KCTD2 SETD1B CD63
PMVK P4HB SPMAP1 MIR6769B CENPT H4C7 MLLT10 WBP1 MIR5695 SPTAN1 ARID1A H2BC12 GIPC3 FARSA-AS1 MIR200CHG NUTF2 PBX2 MIR6750 SACK1C CALR IKBKE C3 SNORD83A SKIDA1 LINC01094
SNX33 MGST3 SDF2L1 DNTTIP2 MIR4710 C12orf57 SNORA64 H2AC12 SYCE2 MIR200C NAT9 TRPT1 GBA1 ST6GALNAC6 RNU6-252P STX5 TBX6 EIF5A2 IRF3 SLC38A12 IMP3 SNORA10 LINC01348 MIR6515 NUDT22
MIR141 FRS3 SLC6A9 INTS5 RRM2 GSK3A FBXO31 CNBP CDT1 IGFBP4 LINC00189 BACH1 PLD1 SLC22A4 TGM2 TOMM6 BCL2L12 UPF3A MIR3143 HOTAIR ADSS1 NACC2 RNU6-362P MIR4487 LBHD1
SP2-AS1 PNPO H3C7 GDF15 HCG14 PRICKLE4 PPP1R3E POLR1E MAP3K1 SPG7 VEGFA GANAB H2BC9 ZBTB45 UQCC3 GLTPD2 AQP3 CAND1 P4HA2 ZKSCAN3 INO80B-WBP1 RHOB INO80B ANKRD11 RFFL
ZNF143 IKBKE-AS1 EPGN GPSM3 HFE TMEM184A SYNGR3 IFFO1 HACL1 PPIF ATAT1 RNASEK ALOX12-AS1 LINC01354 RNASEK-C17orf49 RN7SL63P RAD23A SMARCD1 SUPT7L SRP54 SPEN GPD1 MIR4734 MAP3K8 SRP54-AS1
ESR2 KIF22 CD7 GDF11 SLC4A1AP SH2D3C CERK ZBTB5 CDK9 MIR3960 NDFIP1 EGLN3 RN7SL862P GIPC1 STK40 ABCC2 RN7SL672P MOB1A OR5J2 LRRN4CL BCL2L2-PABPN1 SNORA57 CSKMT GREP1 BTD
SPTSSA C11orf98 HMGN4 RNU6-22P PLD2 BACC1 THAP11 PHPT1 MIR4669 HOMEZ RAB10 NDUFB10 GPX4 CRADD C14orf119 S100A1 S100A13 SSC4D S100A16 ATP5IF1 LINC01775 TBC1D10C COX20 ENTREP3 COX14
CHTOP UBXN1 FOXN2 LBX2-AS1 LINC01554 BCL2L2 SCARNA12 HOXC11 SPATA2 MIR6782 MAMDC4 HDGF AFG3L2 SACK1C-AS1 LINC01740 SBF2 PLEC TMEM230 MLLT6 SMIM15 SLC67A1-AS RNU7-18P EIF6 ZFP36L2 ACIN1
LBX2 SNORA79 VTRNA1-2 TUBA4A SNORD43 RBM45 TXNDC11 TPX2 S100A14 RPS27 FBXO9 H4C3 TUT1 TUBG2 COL18A1-AS2 TMEM245 LIVAR SMIM15-AS1 LINC01126 RAC3 RNVU1-6 PCGF1 ZSCAN31 VARS1 MIR34AHG
COL18A1 ANO6 AHSG PARP16 ZKSCAN4 RPL3L PKMYT1 RNU6-470P MIR6783 PPP1R14D H1-6 OCEL1 RASIP1 EXOC3L4 ZNF821 RN7SL121P MIR181C TXNDC2 TLX2 LINC02908 GALK1 DDA1 ERVE-1 ZNF598 FPGS
RNU5B-1 LINC01719 DYM METRN NPW GPRC5C LINC02212 BBLN EFHC1 LY6G5C LINC01909 ABHD8 VTRNA1-1 PA2G4 DNAJB2 FRAT2 GLRX ARRDC3-AS1 MIR181D ABCA2 PHB2 RN7SL408P ERF TMEM134 EMG1
NUP153 PAWR JADE2 ARMC7 TEX19 ARRDC3 MIR5088 VMO1 RHBDF2 MIR1302-5 TRIM47 LINC00243 SPEF1 MIR193B EML3 HDHD3 ADGRG1 MTFP1 ALDH3B1 TYMP UBE2O AANAT DHX16 MIR877 DQX1
DCST2 VPS18 CCDC34 DCST1 LNCTAM34A MRPL4 RNU5A-1 GRPEL2-AS1 MIR6749 PCIF1 HTRA2 BMF-AS1 HCCAT5 GP1BA CCDC86 ARHGAP19 NR1D2 PICSAR AUP1 ARHGAP19-SLIT1 MIR195 NDUFS8 IZUMO1 PCYOX1L AFF1
MIR6786 RNU6-118P C19orf73 CEP95 LSM10 RASSF5 SNORA65 ROM1 FGF11 PPFIA3 KRT28 COQ4 BCL10 JPH2 MAP1LC3B MIR1908 RICTOR RNF215 MIR365A CLTC RPL3 FOSL2 SLC67A1 MIR301B CACYBP
MIR497 CORO1C TRUB2 ATP13A3 NKIRAS1 SEC24A EEIG1 TM9SF1 ANTKMT CIMAP1B HEATR5A PRC1 RN7SL332P MIR193BHG AJM1 RBM27 CHRNB1 SLC38A2 PPP1R15B MIR130B PAQR4 ABCB6 HKDC1 RNU6-1305P COL18A1-AS1
SKP2 LMBRD2 RNU6-564P SNORD12B RNU6-307P THEM5 SAR1B LRRC25 DDX5 SNORD12C SNORD12 MIR7850 PRR15L TRAFD1 GTF2A1 LTN1 NRARP YPEL3 PLEKHA2 MYNN RN7SL356P ICAM1 FUT7 MYL12B LYRM7
ACTL10 MIR7113 FBXL16 MSRB1 KIF18B ZNF217 ZNFX1 SCO2 LRRC3C LIN7B RN7SL541P PPP1R13L ABT1 TPM1-AS ANKRD40 DPF2 POLR1G DCXR INO80C RN7SL39P ZFAS1 USP47 CIC FMC1-LUC7L2 KRT80
MIR34A DNAJC8 RASSF1-AS1 GAREM1 KREMEN2 CDC20 RARA DEPDC7 LAMB1 NR4A1 COX16 MIR497HG ZC3H6 NACC1 HINT1 AP2M1 RN7SL328P MIR4691 SCAMP3 RAPGEF1 LGALS3 RN7SL219P LINC02570 RDH5 LUC7L2
RNU2-51P LINC01485 CPEB4 CAMK2G C18orf32 H2BC15 ZNF865 ITPKC C8orf58 ANO8 GTPBP3 MIR1539 PGD RNASE4 B3GAT3 COQ8B LCN12 BAG1 CHMP5 TMEM102 ANG POP7 GPR157 ZNF524 MIR4505
PSMG3-AS1 FIZ1 ERCC4 RNPEP IL1A METTL27 HOXC8 MIR554 LRFN4 MTA2 NKAPL TRMT1 IMPA2 PTGES2 MAT2A FMC1 MRPL40 PTGES2-DT AIP ACTRT3 MIR6832 LINC02213 MSL1 CMTM1 PC
ARFRP1 MIR5047 PROCA1 RNU4-27P CENPE RNU7-171P MIR4651 RNA5SP204 SSNA1 PYCR1 PLEKHG6 NRN1L BICRAL VDAC3 ZGPAT ANAPC2 SLC17A3 KRTCAP2 CDV3 SZRD1 C6orf136 AP4B1 FBXO42 MIR3064 APRT
RN7SL149P RPL12 DCLRE1B VIM CBX8 RHOD LRSAM1 NKIRAS2 MYOF HAGHL CCDC78 LINC01832 SNUPN ROPN1L INTS1 VTRNA1-3 VIM-AS1 RPP25 DCST1-AS1 OSER1 RNU7-129P H2AC15 FUT1 FERMT3 KDM3A
CD68 TBCC TRIM46 MIR4502 RNU6-942P SCAMP5 PCYT1A HPDL IDH1-AS1 OSER1-DT FGF21 PCBP1 SNORD3J PSMG3 TUFT1 MDS2 PDLIM2 NAB2 FOXO3 MIR4646 LINC00886 OSGEP C20orf144 APEX1 RNU6-1138P
ARHGAP17 LYPLA2 MXD3 MPDU1 ZNF213-AS1 MIR6131 SNORA71C SNORA70 ARMC5 MYL12A MIR6734 MIR580 LUZP1 HTRA4 NUMBL SNORA67 BCL6B RNU6-195P ABHD16A RN7SL513P FCGR2A MYC USE1 FLYWCH2 LARS1
NEMP1 HDC RTN3 CRYBA1 MIR3128 SNORA71A TTBK1 CHRAC1 TMPO RPL10 ANXA1 NDUFV2 ZNF397 NXF1 PIP4P1 SMARCD2 GALE EHBP1L1 SNORD10 NOP2 LINC00165 LINC00899 MRPL55 ADAM15 MAPK1IP1L
QNG1 PFDN5 CDC42BPG NECAB3 UNC93B1 RNA5SP383 SGK1 SNORA71D SNORD58C STK32C SEMA4A RPS6KC1 TOR2A PRCD TMPO-AS1 RN7SL371P SERPINB9P1 RPL13A SWSAP1 SNORD38A CUTA RN7SL284P GPR152 SOX18 TCEA2
ATL3 ABHD3 EDF1 EIF4A3 MAMSTR PTMA SNHG17 WHR1 LRRC27 CABP4 CLPB SNORD32A PABPC1 SIVA1 MIB1 SMPDL3A FAM89B HMBS SNORA48 TRAF3IP2-AS1 MIR1293 MTHFD2 CNOT7 VPS37A PIM2
SNORA71B MYG1 LINC00163 LINC01863 SNORD33 REV3L SET ELOVL1 C1orf35 RNU6-2 MCL1 SPSB2 HAUS8 YWHAZ BAZ2A SNORD34 MYO9B ABCA7 PRDX6 LINC01843 LMNB2 TMEM259 GSDMA RNU4-49P SNORD35A
FTX ARHGAP45 CHASERR SOS1-IT1

Transcription factor: MAFF (MAF bZIP transcription factor F)
